Organism: Drosophila melanogaster
Source: Alliance of Genome Resources disease annotations
Evidence codes: IEA electronic annotation

Associated genes (1):
- AlaRS (Alanyl-tRNA synthetase): implicated via orthology, IEA based on AARS1 (Hsa)

Disease: nonphotosensitive trichothiodystrophy 8
A nonphotosensitive trichothiodystrophy that is characterized by brittle hair and nails and scaly skin, accompanied by failure to thrive, microcephaly, and neuromotor developmental delay that has material basis in compound heterozygous mutation in the AARS1 gene on chromosome 16q22.
Identifier: DOID:0061023
Synonyms: TTD8
Parent terms: is a autosomal recessive disease; is a nonphotosensitive trichothiodystrophy
